Organism: Homo sapiens
Source: Harmonizome dataset COMPARTMENTS Curated Protein Localization Evidence Scores
Set type: cellular component
Association: protein-cellular component associations by integrating evidence from manual literature curation
Measurement: association by literature curation

Genes (14):
- SCN4B (sodium voltage-gated channel beta subunit 4)
- SCN2B (sodium voltage-gated channel beta subunit 2)
- SCN10A (sodium voltage-gated channel alpha subunit 10)
- SCN5A (sodium voltage-gated channel alpha subunit 5)
- SCN8A (sodium voltage-gated channel alpha subunit 8)
- SCN3B (sodium voltage-gated channel beta subunit 3)
- SCN1B (sodium voltage-gated channel beta subunit 1)
- SCN3A (sodium voltage-gated channel alpha subunit 3)
- SCN11A (sodium voltage-gated channel alpha subunit 11)
- SCN9A (sodium voltage-gated channel alpha subunit 9)
- SCN2A (sodium voltage-gated channel alpha subunit 2)
- SCN4A (sodium voltage-gated channel alpha subunit 4)
- SCN1A (sodium voltage-gated channel alpha subunit 1)
- SCN7A (sodium voltage-gated channel alpha subunit 7)

Set: voltage-gated sodium channel complex
A sodium channel in a cell membrane whose opening is governed by the membrane potential. (Gene Ontology, GO_0001518)
